hypothalamus cell differentiation
Sus scrofa, Gene Ontology annotations

The differentiation of cells that will contribute to the structure and function of the hypothalamus.

Identifier: GO:0021979
Parent terms: is a cell differentiation; part of hypothalamus development
Child terms with annotated genes: hypothalamus gonadotrophin-releasing hormone neuron differentiation (6)
Aspect: biological process
Evidence codes: IEA electronic annotation

Genes annotated directly (1):
- HAP1 (huntingtin associated protein 1): involved in, IEA

Further genes annotated to more specific terms (6):
- NDNF (neuron derived neurotrophic factor)
- NRP1 (neuropilin 1)
- NRP2 (neuropilin 2)
- PLXNA1 (plexin A1)
- PLXNA3 (plexin A3)
- SEMA3E (semaphorin 3E)
